# borna disease

Organism: Homo sapiens
Source: Rat Genome Database disease ontology annotations
Evidence codes: ISO sequence orthology

A viral infectious disease that results in infection, which affects dopaminergic neurotransmission located in central nervous system, has material basis in Borna disease virus (Orthobornavirus bornaense), which is transmitted by contact with infected oronasal secretions. The infection has symptom mood disturbances, has symptom behaviour disturbances, has symptom cognitive disturbances, has symptom neurologic disturbances, and has symptom movement impairment.

Genes annotated directly (24):
- BDNF (brain derived neurotrophic factor): ISO PMID:11175319
- NTRK3 (neurotrophic receptor tyrosine kinase 3): ISO PMID:11175319
- ATF4 (activating transcription factor 4): ISO PMID:16912310
- NGF (nerve growth factor): ISO PMID:11175319
- EIF2A (eukaryotic translation initiation factor 2A): ISO PMID:16912310
- IL16 (interleukin 16): ISO PMID:14698845
- ALDOC (aldolase, fructose-bisphosphate C): ISO PMID:17182680
- NTF3 (neurotrophin 3): ISO PMID:11175319
- CX3CL1 (C-X3-C motif chemokine ligand 1): ISO PMID:12053272
- DDIT3 (DNA damage inducible transcript 3): ISO PMID:16912310
- ATF6 (activating transcription factor 6): ISO PMID:16912310
- GJB6 (gap junction protein beta 6): ISO PMID:18538309
- CD44 (CD44 molecule (IN blood group)): ISO PMID:16612977
- XBP1 (X-box binding protein 1): ISO PMID:16912310
- PARG (poly(ADP-ribose) glycohydrolase): ISO PMID:18057239
- SLC6A4 (solute carrier family 6 member 4): ISO PMID:12106671
- S100B (S100 calcium binding protein B): ISO PMID:17376896
- MT3 (metallothionein 3): ISO PMID:16612977
- PARP1 (poly(ADP-ribose) polymerase 1): ISO PMID:18057239
- GJA1 (gap junction protein alpha 1): ISO PMID:18538309
- IGF1 (insulin like growth factor 1): ISO PMID:11175319
- CX3CR1 (C-X3-C motif chemokine receptor 1): ISO PMID:12053272
- NTRK2 (neurotrophic receptor tyrosine kinase 2): ISO PMID:11175319
- MIF (macrophage migration inhibitory factor): ISO PMID:11870869

Identifier: DOID:5154
Synonyms: enzootic encephalomyelitis
Parent terms: is a Central Nervous System Infections; is a Animal Diseases; is a Mononegavirales Infections
